serine transmembrane transporter activity (GO:0022889)
Homo sapiens, miEAA, GO Annotations indirect mature

microRNAs (97):
hsa-let-7b-5p, hsa-miR-1-3p, hsa-miR-124-3p, hsa-miR-1245b-3p, hsa-miR-128-3p, hsa-miR-1281, hsa-miR-1292-3p, hsa-miR-132-3p, hsa-miR-150-3p, hsa-miR-155-5p, hsa-miR-16-5p, hsa-miR-181c-3p, hsa-miR-1827, hsa-miR-183-3p, hsa-miR-1910-3p, hsa-miR-193b-3p, hsa-miR-193b-5p, hsa-miR-21-5p, hsa-miR-2116-3p, hsa-miR-216a-3p, hsa-miR-22-3p, hsa-miR-2467-3p, hsa-miR-26a-5p, hsa-miR-26b-5p, hsa-miR-27a-3p,
hsa-miR-27b-3p, hsa-miR-28-3p, hsa-miR-29b-2-5p, hsa-miR-30a-5p, hsa-miR-30b-5p, hsa-miR-30c-5p, hsa-miR-30d-5p, hsa-miR-30e-5p, hsa-miR-31-5p, hsa-miR-3170, hsa-miR-3171, hsa-miR-3176, hsa-miR-340-3p, hsa-miR-3612, hsa-miR-3613-3p, hsa-miR-3661, hsa-miR-3670, hsa-miR-3681-3p, hsa-miR-377-5p, hsa-miR-380-5p, hsa-miR-3922-3p, hsa-miR-3976, hsa-miR-421, hsa-miR-4252, hsa-miR-4257,
hsa-miR-4282, hsa-miR-4452, hsa-miR-4495, hsa-miR-4537, hsa-miR-455-3p, hsa-miR-4684-5p, hsa-miR-4691-5p, hsa-miR-4695-5p, hsa-miR-4733-3p, hsa-miR-4757-5p, hsa-miR-4778-3p, hsa-miR-4802-3p, hsa-miR-492, hsa-miR-4999-3p, hsa-miR-501-5p, hsa-miR-513a-5p, hsa-miR-5193, hsa-miR-548c-3p, hsa-miR-563, hsa-miR-5683, hsa-miR-587, hsa-miR-6086, hsa-miR-631, hsa-miR-6499-3p, hsa-miR-650,
hsa-miR-6511a-5p, hsa-miR-6516-5p, hsa-miR-660-3p, hsa-miR-665, hsa-miR-6744-3p, hsa-miR-6749-3p, hsa-miR-6771-3p, hsa-miR-6791-3p, hsa-miR-6792-3p, hsa-miR-6807-5p, hsa-miR-6827-3p, hsa-miR-6829-3p, hsa-miR-6840-3p, hsa-miR-6855-5p, hsa-miR-6875-3p, hsa-miR-6878-3p, hsa-miR-6881-3p, hsa-miR-6890-5p, hsa-miR-767-5p, hsa-miR-877-3p, hsa-miR-92b-3p, hsa-miR-942-3p
